Organism: Bos taurus
Source: Gene Ontology annotations
Aspect: biological process
Evidence codes: IBA biological aspect of ancestor; IEA electronic annotation; ISS sequence or structural similarity; TAS traceable author statement

Genes annotated directly (16):
- COPZ1 (COPI coat complex subunit zeta 1): involved in, TAS PMID:11030615; IEA; IBA
- COPB2 (COPI coat complex subunit beta 2): involved in, TAS PMID:11030615; IBA; IEA
- COPA (COPI coat complex subunit alpha): involved in, TAS PMID:11030615; IBA
- ARCN1 (archain 1): involved in, TAS PMID:11030615; IEA; IBA
- RAB6A (RAB6A, member RAS oncogene family): involved in, IBA; IEA
- ARFGAP2 (ADP ribosylation factor GTPase activating protein 2): involved in, IEA; ISS
- COPE (COPI coat complex subunit epsilon): involved in, TAS PMID:11030615; IEA; IBA
- KDELR1 (KDEL endoplasmic reticulum protein retention receptor 1): involved in, IEA; ISS
- RINT1 (RAD50 interactor 1): involved in, IEA; IBA
- RER1 (retention in endoplasmic reticulum sorting receptor 1): involved in, IBA; IEA
- COPG1 (COPI coat complex subunit gamma 1): involved in, TAS PMID:11030615; IBA
- TMEM115 (transmembrane protein 115): involved in, IEA; ISS; IBA
- PLPP3 (phospholipid phosphatase 3): involved in, ISS; IEA
- NBAS (NBAS subunit of NRZ tethering complex): involved in, IEA; IBA
- BICD2 (BICD cargo adaptor 2): involved in, IBA; IEA
- SCYL1 (SCY1 like pseudokinase 1): involved in, ISS; IEA

Genes annotated directly: involved in, IEA (6):
TMF1 SEC22B COPZ2 HTT BNIP1 COG3

Genes annotated directly: involved in, IBA (5):
ERGIC3, COPG2, ATP9B, USE1, ATP9A

Genes annotated directly: involved in, ISS (5):
PITPNB, COG7, KDELR2, TMED10, ARFGAP3

GO term: retrograde vesicle-mediated transport, Golgi to endoplasmic reticulum
The directed movement of substances from the Golgi back to the endoplasmic reticulum, mediated by vesicles bearing specific protein coats such as COPI or COG.
Identifier: GO:0006890
Synonyms: cis-Golgi to rough endoplasmic reticulum transport; cis-Golgi to rough endoplasmic reticulum vesicle-mediated transport; cis-Golgi to rough ER transport; cis-Golgi to rough ER vesicle-mediated transport; retrograde (Golgi to ER) transport; retrograde transport, Golgi to endoplasmic reticulum
Parent terms: is a Golgi vesicle transport
